RNA endonuclease activity
Candida tropicalis MYA-3404, Gene Ontology annotations

Catalysis of the cleavage of ester linkages within ribonucleic acid by creating internal breaks.

Identifier: GO:0004521
Synonyms: endoribonuclease activity
Parent terms: is a endonuclease activity; is a RNA nuclease activity
Child terms with annotated genes: tRNA-intron lyase activity (3); RNA endonuclease activity producing 5'-phosphomonoesters, hydrolytic mechanism (14); ribonuclease T2 activity (3)
Aspect: molecular function
Evidence codes: IEA electronic annotation

Genes annotated directly (1):
- CTRG_00792 (ribosome dissociation factor): enables, IEA

Further genes annotated to more specific terms (20):
CTRG_02553, CTRG_06050, CDL1, CTRG_00781, DCR1, CTRG_06175, CTRG_02213, CTRG_01006, MRPL3, DBR1, RBT7, CTRG_03553, CTRG_01554, CTRG_02214, CTRG_05752, RNY11, IRE1, RNH35, SEN2, CTRG_01540
